Gene list: RDH13
Species: Homo sapiens
Database: Enrichr library BioPlex 2017
Set type: proteins that physically interact with the named protein or belong to its complex
Resource: http://bioplex.hms.harvard.edu/

Genes (14):
ALPI ATP6V0D1 DEFA5 EMILIN1 LSM5 NT5E OLFM4 PCDHB5 PCDHGA5 PON1 PROSER2 SLC15A1 SLC39A12 ZNF44
